Organism: Homo sapiens
Source: Probes & Drugs

Targets (5):
- HDAC6 (histone deacetylase 6): biochemical pActivity 5.83
- PARP1 (poly(ADP-ribose) polymerase 1): biochemical pActivity 4.72
- PARP2 (poly(ADP-ribose) polymerase 2): biochemical pActivity 4.46
- TNKS (tankyrase): biochemical pActivity 8.22
- TNKS2 (tankyrase 2): biochemical pActivity 7.14

Compound: MN-64
